Disease: T-Cell Lymphoma 1A
Species: Homo sapiens
Database: Rat Genome Database disease ontology annotations
Identifier: DOID:9004189
Parent terms: is a T-cell non-Hodgkin lymphoma
Evidence codes: IAGP association of genotype and phenotype

Genes annotated directly (1):
- TCL1A (TCL1 family AKT coactivator A): IAGP from OMIM
